microRNA set: RPL8
Species: Homo sapiens
Database: miEAA, NPInter precursor

microRNAs (6):
- hsa-mir-181d
- hsa-mir-210
- hsa-mir-216b
- hsa-mir-222
- hsa-mir-29c
- hsa-mir-320a
